GO term: aldose reductase (NADPH) activity
Species: Schizosaccharomyces pombe
Database: Gene Ontology annotations
Description: Catalysis of the reaction: an alditol + NADP+ = an aldose + NADPH + H+.
Identifier: GO:0004032
Synonyms: alditol:NADP+ 1-oxidoreductase activity
Parent terms: is a alcohol dehydrogenase (NADP+) activity
Child terms with annotated genes: D-xylose reductase (NADPH) activity (2); L-arabinose reductase (NADPH) activity (3)
Aspect: molecular function
Evidence codes: IBA biological aspect of ancestor

Genes annotated directly: enables, IBA (5):
- SPOM_SPAC19G12.09 (NADH/NADPH-dependent indole-3-acetaldehyde reductase AKR3C2)
- SPOM_SPAC26F1.07 (NADPH-dependent aldo-keto reductase)
- SPOM_SPAP32A8.02 (xylose and arabinose reductase)
- SPOM_SPBC28F2.05C (xylose and arabinose reductase)
- SPOM_SPBC8E4.04 (aldo/keto reductase)

Further genes annotated to more specific terms (1):
- SPOM_SPAC2F3.05C (xylose and arabinose reductase)
